lipid phosphatase activity (GO:0042577)
Danio rerio, FishEnrichr library GO Molecular Function 2018

Set type: genes annotated to a Gene Ontology molecular function

Genes (17):
- plppr4a (phospholipid phosphatase related 4a)
- plppr3a (phospholipid phosphatase related 3a)
- plpp1a (phospholipid phosphatase 1a)
- plppr1 (phospholipid phosphatase related 1)
- LOC794598
- plppr2a (phospholipid phosphatase related 2a)
- ptena (phosphatase and tensin homolog A)
- plppr5b (phospholipid phosphatase related 5b)
- plpp2b (phospholipid phosphatase 2b)
- ptenb (phosphatase and tensin homolog B)
- plpp2a (phospholipid phosphatase 2a)
- plppr5a (phospholipid phosphatase related 5a)
- plpp3 (phospholipid phosphatase 3)
- ephx2 (epoxide hydrolase 2, cytoplasmic)
- plppr3b (phospholipid phosphatase related 3b)
- plppr2b (phospholipid phosphatase related 2b)
- ppap2d (phosphatidic acid phosphatase type 2D)
